Organism: Homo sapiens
Source: GenCC gene-disease validity submissions

Genes (1):
- IRF2BPL (interferon regulatory factor 2 binding protein like): moderate (autosomal dominant, Ambry Genetics); definitive (autosomal dominant, Ambry Genetics); strong (autosomal dominant, Labcorp Genetics (formerly Invitae)) PMID:30057031 PMID:30166628; strong (autosomal dominant, G2P) PMID:30166628 PMID:30193138; 2 more

Disease: neurodevelopmental disorder with regression, abnormal movements, loss of speech, and seizures
Identifier: MONDO:0060759
